# positive regulation of dopamine biosynthetic process

Organism: Macaca mulatta
Source: Gene Ontology annotations
Aspect: biological process
Evidence codes: IEA electronic annotation

Any process that activates or increases the frequency, rate or extent of dopamine biosynthetic process.

Genes annotated directly (1):
- PARK7 (Parkinsonism associated deglycase): involved in, IEA

Identifier: GO:1903181
Synonyms: positive regulation of dopamine anabolism; positive regulation of dopamine biosynthesis; positive regulation of dopamine formation; positive regulation of dopamine synthesis; up regulation of dopamine anabolism; up regulation of dopamine biosynthesis
Parent terms: is a positive regulation of biosynthetic process; is a positive regulation of dopamine metabolic process; is a regulation of dopamine biosynthetic process
Regulates: positively regulates dopamine biosynthetic process
